Set: Cervical_mucus
Species: Homo sapiens
Database: Enrichr library Jensen TISSUES
Set type: genes or proteins expressed in a tissue or cell type
Resource: http://tissues.jensenlab.org/

Genes (17):
- CD40LG (CD40 ligand)
- SHBG (sex hormone binding globulin)
- CD79A (CD79a molecule)
- TES (testin LIM domain protein)
- KLK4 (kallikrein related peptidase 4)
- HCG4 (HLA complex group 4)
- TAPBP (TAP binding protein)
- MUC5B (mucin 5B, oligomeric mucus/gel-forming)
- DNAJC27 (DnaJ heat shock protein family (Hsp40) member C27)
- SLPI (secretory leukocyte peptidase inhibitor)
- ACR (acrosin)
- MSMB (microseminoprotein beta)
- TSNAX (translin associated factor X)
- PLSCR4 (phospholipid scramblase 4)
- H3-4 (H3.4 histone, cluster member)
- DEFB126 (defensin beta 126)
- CLNS1A (chloride nucleotide-sensitive channel 1A)
